Gene list: MP:0005639 hemosiderosis
Species: Mus musculus
Database: Enrichr library MGI Mammalian Phenotype 2017
Set type: genes associated with a phenotype

Genes (10):
- Ank1 (ankyrin 1, erythroid)
- Cbs (cystathionine beta-synthase)
- Epo (erythropoietin)
- Foxp3 (forkhead box P3)
- Hamp (hepcidin antimicrobial peptide)
- Picalm (phosphatidylinositol binding clathrin assembly protein)
- Pklr (pyruvate kinase liver and red blood cell)
- Prdx2 (peroxiredoxin 2)
- Spta1 (spectrin alpha, erythrocytic 1)
- Tk1 (thymidine kinase 1)
